Factor: ZNF341 (zinc finger protein 341)
Species: Homo sapiens
Database: ChIP-Atlas target genes
Method: ChIP-seq peaks within 1 kb of the transcription start site, averaged over public experiments; at most 1,000 genes are listed

Genes ranked by mean peak score (1000):
STAT3, MOB4, KAT6A, CTNNA1, HNRNPA0, STK10, FBXL17, PCYT1A, NRDC, ATP5MC2, PRR14L, UBR2, STAT1, NFAT5, SH3BGR, LCA5L, HECTD1, VANGL2, TIPIN, STAT2, PPP1R15B, NRL, DLD, SCD, PPP1R18,
CIC, ADK, TTC28, TBC1D4, MRPL48, TCF19, WDR62, THAP8, SSBP2, HOMER1, ACBD5, CAMTA2, TRIM23, TRAPPC13, SHLD3, LOC101927572, ALKBH6, RSRP1, XPNPEP3, ST13, NAA40, DCAF11, OCIAD1, HEXB, GIPC1,
NOL10, RNH1, NFYB, MCC, MX1, PBLD, HNRNPH3, STN1, LMAN2, WBP4, ELF1, SLC35E2A, SGK1, ZBTB40, SMIM14, SCRN3, PRKAR1A, CIRSR, AP3M1, RUBCNL, GOLIM4, CALCOCO1, GALNT7, METAP1, ERCC5,
ARHGAP18, CFL1, RSPH3, NPM3, XPR1, STX8, CFAP52, TEP1, SPATA6L, PLPP6, NDUFS3, KBTBD4, RBM43, TENT2, COPS7A, MCM3, ZNF341, VDAC2, SUPT5H, VKORC1, TXNL4B, DHX38, MYC, MARK2, FER,
TLL2, ZNF687, SLC35E2B, ASCL5, POC5, SIRT1, TAB2, MED13L, NACA, ZNHIT6, HSD17B7, PPFIBP1, TAF15, HAUS6, ZC3H4, ABCB9, PARL, PHIP, ABCC10, DNAJB1, ING5, STX2, RAB35, IL17RC, SMO,
POLR2H, CLCN2, IFNAR1, VPS26C, CARHSP1, KIDINS220, HOXC4, GPSM2, PFKL, DST, PROSER3, HSPB6, ARID2, RICTOR, ELF2, GOPC, USP32, XRCC1, DDB2, LRRC42, IFT25, ADSL, FANCC, ZNF768, RAP2C,
NMI, FNDC11, JAK2, NT5C2, BBS10, NBPF1, PINLYP, SIX4, PCCA, BCAT2, ZFHX3, DCAF7, CIART, LRP8, LDAF1, DNAH3, MLST8, SELENBP1, GOLPH3, EVA1A, AGAP3, M6PR, KLRG1, MAGI3, SNX14,
GPN3, FAM216A, CDC25A, WDR81, NDUFC1, NAA15, USP54, SETD5, CNOT12, PMS1, ORMDL1, SERPINI1, PDCD10, TIAL1, PLEKHG1, ZCWPW1, MEPCE, GGNBP2, ASH2L, ANTXR2, GUCY1B1, PPOX, TRNT1, DRC8, SNX33,
MTHFD1L, CIT, SNRNP35, SUB1, ATP1A1, DLGAP5, ZFAND5, ABRAXAS1, SLC25A32, DCAF13, CASP7, PBX4, ENTPD4, ASH1L, DUSP18, STEAP2, TMC7, DENND2B, PJA2, PDE11A, NR4A3, YWHAQ, TOB1, RASGRP1, MBD4,
IFT122, RPS19, NFKBID, PEF1, INO80C, CUX1, VPS16, PCED1A, ARHGEF28, PTS, ABCB1, TEKT3, TRMT5, SLC38A6, RNF182, COPS3, RNF145, MAPRE3, LCMT1, PPP2R5E, TTLL6, PLAA, IFT74, TTLL7, APPBP2,
ZNF672, PLEC, CNIH3, ARG2, FBXW4, EPDR1, TP53I13, ZNF212, LPCAT1, QPRT, LDHA, MORN2, DHX57, FAT4, ALG6, TGIF1, LCTL, CUL9, B3GNT4, CSDE1, NXPE3, ERBIN, UBP1, CMTM3, TMEM43,
CHCHD4, ANKRD13B, RASA1, PIN1, USP1, ZBTB18, TTC13, SEPTIN7, TRAPPC6A, BLOC1S3, SKIC3, ARSK, LUZP1, ATXN7L3, BCOR, ZFYVE16, SLC4A2, COQ10B, SSNA1, ANAPC2, ANO5, MTCH1, ZZZ3, PHF23, SACK1B,
ZNF398, HNRNPL, FKBP5, MOSMO, KMT2D, PJA1, FGFR2, SYF2, TMEM267, EIF4ENIF1, GPC6, MRPS26, GPD2, SLC25A45, ULBP2, PHLDA3, CDC42BPA, PLEKHG2, TBP, RBM3, PXT1, KCTD20, TNFRSF10D, TENT4A, TSLIG3B,
ERCC3, UBE2Z, ABL1, THUMPD3, L3HYPDH, JKAMP, FEM1C, CLDN12, RABIF, EBAG9, PTAFR, FAM53C, CDC25C, RBM14-RBM4, RBM14, PDE5A, AGPAT1, ETV6, DOP1B, SIX1, TRO, TEDC1, WDR75, ZBTB7A, PWWP2A,
BAIAP2, CAMK2D, GAB2, SOX5, BEST1, NOLC1, ANKRD9, TSC22D1, TMEM243, SLC29A3, ARAF, NCOR1, GSDME, AHCYL2, UHRF1, IFI27L2, PKM, AKAP11, DYNLL1, TRPM6, TRNP1, RASSF2, STARD6, C18orf54, RPGRIP1L,
PLXNB1, FTO, PKD2L2, FAM89A, CHD3, TRMT112, PRDX5, ATP10D, IRX3, C10orf143, EGR1, CERCAM, GABPB2, YWHAB, EYA4, NALCN, RSPRY1, PSME3IP1, RERE, ABHD15, MPHOSPH8, SENP6, RPL7, RDH10, MIR3667HG,
NSDHL, MNS1, CETN2, KHDRBS1, DPF3, TMEM259, TMUB2, ABHD12, PPA1, JUN, NEXN, ACER2, MCTP1, CTF1, TRIM11, SCYL2, DEPDC4, MEGF11, SLC25A13, FERMT3, ASAP3, YY1AP1, DAP3, ZNF529, ZNF382,
ORMDL3, ECI1, PDCL, AVPR1B, ARMH3, SEPTIN9, PRDM6, HES1, ZFAND3, SIRT2, NFKBIB, FAM193A, LIPA, CWC25, MCRIP1, PRKAB2, CEP170, ARF6, NCS1, PSMB1, EIF2D, THRB, HLA-A, GAB1, MEGF10,
YAP1, WDR26, HOXB7, SPTBN1, IFNAR2, JHY, LLGL1, NT5C1A, RUNX2, RAP2B, PFN2, KCTD1, DIPK1B, RAB11FIP4, NOL7, DMTN, NSUN3, DHFR2, FOXG1, TAGLN2, DYRK1A, ARL15, UCKL1, BLOC1S2, NF1,
FAM222B, STK4, POP7, RAI14, RUMY3, CUL4B, IST1, NFKB2, TMBIM4, PHF21A, NFIL3, SLC27A6, ZNF674, CLASRP, RBM47, VAT1, SCN9A, FXYD7, RAB5A, EFHB, TCF20, CCDC28B, FYN, SMIM29, NAA16,
MTRF1, ZNF354B, ZZEF1, CYB5D2, RIC8B, ACAP2, SHTN1, TBC1D7-LOC100130357, TBC1D7, DNAJA1, APTX, PODNL1, DCAF15, ANKS1A, SKI, FNDC1, CDC42, SYNE1, TGIF2-RAB5IF, TGIF2, PTK7, HLA-DPA1, VIPAS39, AHSA1, TLNRD1,
MEX3B, NOL4L, TMEM145, MSANTD4, CCNO, MINDY2, BRD3, JRKL, CCDC82, LARP1, ERBB3, OTUD4, UFSP1, TPBG, SPAG9, STRADA, DNM1, CIZ1, TEF, DNAJB12, WDR87, SIPA1L3, MIS18A, YTHDF3, SIPA1L1,
PALD1, NUP50, ZBTB16, EOLA1, TMEM191C, SRGAP1, GPR37, BBC3, PPP4R3A, RNPS1, LOC112694756, ZNF799, OSBPL8, CUEDC1, RUSC1, SYTL1, ZNF136, MMD, TBCC, BICRAL, SYNE2, MAGI1, RINT1, ABCC4, RPP25L,
ADAM17, ADGRL2, ANKS1B, CYP4V2, CABIN1, SYT2, POLD1, COQ8B, SPRED3, F5, TMCO6, PAN2, MICA, TPTEP2-CSNK1E, LHX1, PPP1R12A, RNMT, MIMS1, ITSN2, LBX1, VCF1, MTNAP1, TRIM39, CCDC43, TMEM184C,
NIPBL, ST3GAL1, INTS3, YARS1, S100PBP, PDZD8, PTTG1IP, GPR161, LITAF, FMC1-LUC7L2, FMC1, CLINT1, B9D1, HAPSTR1, BACH2, CDX2, KSR1, APRT, FGD1, IFI30, SNX27, KLF7, ZBTB17, SSH2, EFCAB5,
REXO2, RANGAP1, B3GAT3, ANKFY1, INAFM2, BMPR1B, CHD6, OSBPL9, DNAJC28, UCP2, ACSL1, PDCL3, WDR45, RNF31, PSME2, ELOF1, EPB41, CAPN1, ZNF333, HES3, ENOX1, ZNF219, USP35, KCTD21, ARHGAP19,
ALKBH5, URGCP, UBE2D4, ZBTB9, DCAF5, CRELD1, PPM1L, FOSL2, NPEPPS, NPM2, PPM1D, UVRAG, TCF7L2, LDB1, ATP2A3, TARBP2, GATD3B, GATD3, PPFIBP2, PRDM8, OPHN1, SRGAP2C, RUMY2, EGR2, NECAB1,
NDUFB4, PRCC, MAP3K3, CCNB1, RTN1, CDK13, C1orf174, RCOR3, PSENEN, GPKOW, AMN1, SH2B1, FGGY, GDPD1, RYR1, SOCS5, PWP2, LOC102724159, PIM1, RPL27, LIN9, HNRNPM, ZNF436, CD2BP2, PIAS3,
XPO4, GPSM3, MED11, WDR35, GGPS1, ARID4B, ZNF597, SRGAP2B, NAA60, RUMY4, LUC7L3, LAGE3, GRM8, C6orf89, NEIL2, LRFN4, VAX2, DNAL1, POU3F3, PGBD2, GRN, UBE2D3, ISYNA1, PDE4DIP, RBMX2,
MCM7, AP4M1, PARK7, MTRNR2L8, PNRC2, DUS3L, CLIP1, MAP1B, TNKS, GRAMD2B, FGF13, CPEB4, FAM76A, THEM4, SZT2, MED8, PIK3R2, AMOT, ANO10, ABHD5, JADE1, USP47, ITGB8, MICB, SLC35A5,
MTRNR2L2, ATG3, C1orf53, CCNA2, TXNL4A, RBFA, WDR13, USPL1, MPPE1, HMGB1, FBXO5, ACBD7, ARRB2, RRM2B, DELE1, RBX1, PKNOX1, CAMSAP2, MKS1, FAM131A, TRIM56, ALCAM, ZNF443, KDM5A, CCDC77,
SRGAP2, RUMY1, STK35, AGA, ANTKMT, CELF2, CD58, CKLF-CMTM1, CKLF, NSG2, MNT, CDKN1B, IGF2BP1, AARSD1, ZBTB37, RP2, DLG3, RGL2, ADAM23, DZIP1L, ETV5, SMG7, THAP12, GVQW3, SFXN3,
PDZD7, NDUFS1, EEF1B2, ZNF326, ASAH1, FHOD1, UTP4, DERPC, CHTF8, BHLHE40, CDK5, SMAP2, PIK3R3, CRMP1, MAZ, SLC9A3, ZNF667, CORO2B, DDX3X, H2AZ1, DNAJC27, ARL17B, ARL17A, ANXA6, ABHD16A,
PUM1, NOP16, HIGD2A, RND1, TMX2, MED19, RAB37, ZMPSTE24, BCDIN3D, SLC25A29, DLG1, PAK2, KANSL1L, CAPN10, TNFRSF1A, ENAH, THAP1, MRPS30, FLOT1, TMEM222, IRF2, ITPRIPL2, RAD52, ERF, WASF1,
CDC40, CDC7, MTHFR, HIPK3, LSM14B, MED23, SCAMP1, CNOT2, RAD54B, SCAF11, TMTC3, CEP290, FNDC3A, OSTF1, NMRK1, IGFBP2, ZDHHC22, ZNF274, RHBDD1, IRS1, PLD3, PABIR3, PABIR2, C19orf47, BCL11B,
SPAG16, ADIPOR2, ZNF334, DBP, MARVELD1, NLE1, CSRNP2, PTRHD1, PRDX6, CENPO, ZNF823, UFL1, IL17RA, CLP1, UNC80, WDR44, TMEM263, ANKRD28, PRKAA2, TM9SF4, NRSN2, NPDC1, GPR137C, HAUS5, RELL1,
DSC2, SUZ12, CENPN, CCNE1, KCTD15, AP1G2, ALDOA, LSM12, NFIB, ANXA9, ZNF709, PPP2R5A, MDGA1, LANCL1, CPS1, RIMBP3, RAP1GDS1, PTPN23, PDE6D, GSK3B, COPS7B, EFNB1, PIK3IP1, GLTPD2, TTBK2,
ADAMTS20, KCNJ2, CCNL1, MTHFD1, MIER1, NR4A1, MARCHF7, ST8SIA6, MYLIP, SWI5, GOLGA2, TRAF4, PSME1, CFAP206, KBTBD8, TAMM41, C2CD4A, ZNF571, ZNF540, APP, ABI2, MAP3K6, SLC39A11, TRABD2B, SAXO1,
RRAGA, LBR, WAC, S1PR1, PHF12, ALDH5A1, ADAM10, NCKAP5L, RASSF5, NEK4, MSRB3, UBE2L3, RIMBP3C, RIMBP3B, RBBP8, NAPRT, TERF2IP, KARS1, MAN2C1, PSMC3IP, PIP4K2B, RNASEK, TRAPPC2, OFD1, IGSF11,
EEF1G, FRAS1, ADNP, PRNP, PPP1R3F, RGS3, PPAT, PAICS, OGG1, NKX3-2, MYO1B, ZEB1, MSC, DRC7, GPR108, KMT2E, TRIM68, ANP32A, TNC, PRKAG2, STK11IP, DEGS1, CSNK1D, WDFY3, MLF2
